Compounds and their targets, Probes & Drugs
Organism: Homo sapiens

PD178169: PTGS2 (cellular pActivity 7.89)
PD138009: PTGS2 (covalent; biochemical pActivity 4.0); PTGS1 (covalent)
PD138433: PTGS2 (covalent; biochemical pActivity 4.18); PTGS1 (covalent; biochemical pActivity 4.18)
PD138427: PTGS2 (covalent; biochemical pActivity 4.3); PTGS1 (covalent; biochemical pActivity 4.3)
PD138425: PTGS2 (covalent; biochemical pActivity 4.47); PTGS1 (covalent; biochemical pActivity 4.4)
PD138426: PTGS2 (covalent; biochemical pActivity 4.7); PTGS1 (covalent; biochemical pActivity 4.46)
PD138429: PTGS2 (covalent; biochemical pActivity 5.15); PTGS1 (covalent; biochemical pActivity 4.48)
PD138007: PTGS2 (covalent; biochemical pActivity 5.15); PTGS1 (covalent; biochemical pActivity 4.82)
PD138424: PTGS2 (covalent; biochemical pActivity 5.3); PTGS1 (covalent; biochemical pActivity 4.7)
PD138428: PTGS2 (covalent; biochemical pActivity 5.3); PTGS1 (covalent; biochemical pActivity 5.3)
APHS: PTGS2 (covalent; biochemical pActivity 6.1); PTGS1 (covalent; biochemical pActivity 4.77)
Prostaglandin G2: PTGS2 (inhibitor)
TENOSAL: PTGS2 (inhibitor)
MAGNESIUM SALICYLATE: PTGS2 (inhibitor); PTGS1 (inhibitor)
FK881: PTGS2 (inhibitor; biochemical pActivity 5.49); PTGS1 (inhibitor; biochemical pActivity 8.31)
Hamaline: PTGS2 (inhibitor; biochemical pActivity 5.68)
COX-2-IN-6: PTGS2 (inhibitor; biochemical pActivity 6.08)
compound 12a [PMID: 29031075]: PTGS2 (inhibitor; biochemical pActivity 6.64); PTGS1 (biochemical pActivity 7.64)
FIROCOXIB: PTGS2 (inhibitor; biochemical pActivity 6.85); PTGS1 (biochemical pActivity 4.6)
TILMACOXIB: PTGS2 (inhibitor; biochemical pActivity 7.07)
tigemocoxib: PTGS2 (inhibitor; biochemical pActivity 7.2); PTGS1 (biochemical pActivity 5.99)
SC-58125: PTGS2 (inhibitor; biochemical pActivity 7.39; cellular pActivity 6.94); PTGS1 (cellular pActivity 4.5)
(S)-ARN2508: PTGS2 (inhibitor; biochemical pActivity 7.92); FAAH (inhibitor; biochemical pActivity 8.03); PTGS1 (inhibitor; biochemical pActivity 9.54)
APRICOXIB: PTGS2 (inhibitor; drug target)
NCX 701: PTGS2 (modulator); PTGS1 (modulator)
PELUBIPROFEN: PTGS2 (modulator); PTGS1 (modulator)
PIRAZOLAC: PTGS2 (modulator); PTGS1 (modulator)
DARBUFELONE: PTGS2 (modulator; biochemical pActivity 6.96); PTGS1 (biochemical pActivity 6.22); ALOX5 (modulator; cellular pActivity 6.11)
FLOSULIDE: PTGS2 (modulator; cellular pActivity 7.68)
PCO-371: PTH1R (agonist; biochemical pActivity 5.39; cellular pActivity 5.39); PTH (biochemical pActivity 5.39)
TERIPARATIDE: PTH1R (agonist; biochemical pActivity 7.4; cellular pActivity 9.0; drug target); PTH2R (agonist; biochemical pActivity 7.75)
PTHrP-(1-20)/TIP-(23-39) (human): PTH1R (agonist; biochemical pActivity 7.75)
PTHrP-(1-34) (human): PTH1R (agonist; biochemical pActivity 7.95); PTH2R (agonist; biochemical pActivity 6.1)
TIP39-(3-39) (human/bovine): PTH1R (antagonist; biochemical pActivity 7.1)
DS69910557: PTH1R (antagonist; biochemical pActivity 7.1)
PTHrP-(7-34) (human, rat, mouse): PTH1R (antagonist; biochemical pActivity 7.2); PTH2R (antagonist; biochemical pActivity 6.7)
TIP39-(9-39) (human/bovine): PTH1R (antagonist; biochemical pActivity 7.4)
AH3960: PTH1R (cellular pActivity 5.5)
DS08210767: PTH1R (cellular pActivity 7.05)
DS69910557: PTH1R (cellular pActivity 7.1)
